Organism: Homo sapiens
Source: KEA3, mentha library
Content: binding partners from mentha

Interacting proteins (37):
- ADIRF (adipogenesis regulatory factor)
- APP (amyloid beta precursor protein)
- CDC37 (cell division cycle 37, HSP90 cochaperone)
- CEBPZ (CCAAT enhancer binding protein zeta)
- CENPB (centromere protein B)
- CLEC3B (C-type lectin domain family 3 member B)
- DHX34 (DExH-box helicase 34)
- DNAJC13 (DnaJ heat shock protein family (Hsp40) member C13)
- DNMT1 (DNA methyltransferase 1)
- FBN3 (fibrillin 3)
- FZD5 (frizzled class receptor 5)
- HSP90AA1 (heat shock protein 90 alpha family class A member 1)
- HSP90AB1 (heat shock protein 90 alpha family class B member 1)
- LMO4 (LIM domain only 4)
- MAPK3 (mitogen-activated protein kinase 3)
- MASP1 (MBL associated serine protease 1)
- MBP (myelin basic protein)
- MED24 (mediator complex subunit 24)
- MICAL1 (microtubule associated monooxygenase, calponin and LIM domain containing 1)
- MPP1 (MAGUK p55 scaffold protein 1)
- NFYA (nuclear transcription factor Y subunit alpha)
- NR4A1 (nuclear receptor subfamily 4 group A member 1)
- OSGIN1 (oxidative stress induced growth inhibitor 1)
- PQBP1 (polyglutamine binding protein 1)
- RBPJ (recombination signal binding protein for immunoglobulin kappa J region)
- RPLP1 (ribosomal protein lateral stalk subunit P1)
- RXRA (retinoid X receptor alpha)
- SAP30BP (SAP30 binding protein)
- SLC9A1 (solute carrier family 9 member A1)
- SPRED2 (sprouty related EVH1 domain containing 2)
- SPTBN4 (spectrin beta, non-erythrocytic 4)
- SYNE4 (spectrin repeat containing nuclear envelope family member 4)
- UBAC1 (UBA domain containing 1)
- UBE2I (ubiquitin conjugating enzyme E2 I)
- UFM1 (ubiquitin fold modifier 1)
- ZNF227 (zinc finger protein 227)
- ZNF746 (zinc finger protein 746)

Kinase: RPS6KA6 (ribosomal protein S6 kinase A6)
